# 2p15p16.1 microdeletion syndrome

Organism: Homo sapiens
Source: Orphanet rare diseases and associated genes

2p15p16.1 microdeletion syndrome is a recently described syndrome characterized by developmental delay and facial dysmorphism.

Associated genes (3):
- BCL11A (BCL11 transcription factor A): role in the phenotype, PMID:25979662
- REL (REL proto-oncogene, NF-kB subunit): role in the phenotype, PMID:27699255
- XPO1 (exportin 1): role in the phenotype, PMID:40819229 PMID:27699255

Identifier: ORPHA:261349
Parent terms: is a Partial deletion of the short arm of chromosome 2 syndrome
